Organism: Rattus norvegicus
Source: Gene Ontology annotations
Aspect: biological process
Further genes annotated only to more specific terms: 1303
Evidence codes: IBA biological aspect of ancestor; IDA direct assay; IGI genetic interaction; IMP mutant phenotype

Genes annotated directly (5):
- Akt1 (AKT serine/threonine kinase 1): acts upstream of or within, IDA PMID:16286931
- Cfl1 (cofilin 1): acts upstream of or within, IDA PMID:16286931
- Kif17 (kinesin family member 17): involved in, IBA
- Mtor (mechanistic target of rapamycin kinase): acts upstream of or within, IGI with Tsc2 PMID:16286931
- Tsc2 (TSC complex subunit 2): acts upstream of or within, IGI with Mtor PMID:16286931; IMP PMID:16286931

GO term: cell projection organization
A process that is carried out at the cellular level which results in the assembly, arrangement of constituent parts, or disassembly of a prolongation or process extending from a cell, e.g. a flagellum or axon.
Identifier: GO:0030030
Synonyms: cell projection organisation
Parent terms: is a cellular component organization
Child terms with annotated genes: cell projection assembly (464); cell projection morphogenesis (555); plasma membrane bounded cell projection organization (1298)
